Organism: Drosophila melanogaster
Source: Gene Ontology annotations
Aspect: molecular function
Evidence codes: IBA biological aspect of ancestor; IDA direct assay; IEA electronic annotation; IPI physical interaction; ISS sequence or structural similarity; TAS traceable author statement

Genes annotated directly (45):
- AkhR: enables, IEA; IBA; ISS PMID:12163486
- amrt (amaretto): enables, IBA
- amx (almondex): enables, IBA
- AstA-R1: enables, IEA; IBA; ISS PMID:12163486
- AstA-R2: enables, IEA; ISS PMID:12163486
- bisc (biscotti): enables, IBA
- CCKLR-17D1: enables, IEA; ISS PMID:10908591; ISS PMID:12163486
- CCKLR-17D3: enables, IEA; ISS PMID:10908591; ISS PMID:12163486
- CG12290 (uncharacterized protein): enables, IEA; ISS PMID:10908591
- CG13229 (uncharacterized protein): enables, IEA; ISS PMID:10908591
- CG13579 (uncharacterized protein): enables, IEA; ISS PMID:10908591
- CG13995 (uncharacterized protein): enables, IEA; ISS PMID:10908591
- CG32447 (uncharacterized protein): enables, IEA; ISS PMID:10908591
- CG33639 (uncharacterized protein): enables, IEA; ISS PMID:10908591
- CG4313 (uncharacterized protein): enables, IEA; IBA; ISS PMID:10908591
- CrzR: enables, IEA; ISS PMID:10908591
- Dop1R1: enables, IEA; ISS PMID:12163486
- Dop2R: enables, IEA; IBA; ISS PMID:10908591
- Gr2a: enables, ISS PMID:10710312
- Lgr1: enables, IDA PMID:25064813; IEA
- Lgr3: enables, IDA PMID:25064813; IEA
- mGluR: enables, IEA; ISS PMID:12163486
- moody (moody): enables, IEA; IBA; ISS PMID:10908591
- MsR1: enables, IEA; ISS PMID:10908591
- MsR2: enables, IEA; ISS PMID:10908591
- mth (methuselah): enables, TAS PMID:10908591; IDA PMID:17546039; IEA
- mthl1 (methuselah-like 1): enables, IPI with fog PMID:24222713; IEA; ISS; IBA; 1 more
- mthl10 (methuselah-like 10): enables, IEA; ISS; ISS PMID:10908591
- mthl14 (methuselah-like 14): enables, IEA; ISS; IBA
- mthl2 (methuselah-like 2): enables, IEA; ISS; ISS PMID:10908591
- mthl3 (methuselah-like 3): enables, IEA; ISS; ISS PMID:10908591
- mthl4 (methuselah-like 4): enables, IEA; ISS; ISS PMID:10908591
- mthl5 (methuselah-like 5): enables, IEA; ISS; IBA; ISS PMID:10908591
- mthl6 (methuselah-like 6): enables, IEA; ISS; ISS PMID:10908591
- mthl7 (methuselah-like 7): enables, IEA; ISS; ISS PMID:10908591
- mthl8 (methuselah-like 8): enables, IEA; ISS; ISS PMID:10908591
- mthl9 (methuselah-like 9): enables, IEA; ISS; ISS PMID:10908591
- mtt (mangetout): enables, IDA PMID:14660580; IEA
- PK1-R: enables, IDA PMID:12177421; IEA
- PK2-R1: enables, IDA PMID:12177421; IEA
- PK2-R2: enables, IDA PMID:12177421; IEA
- Proc-R: enables, IEA; ISS PMID:10908591
- smo (smoothened): enables, IDA (has input Galphai; part of adenylate cyclase-inhibiting G protein-coupled receptor signaling pathway; part of smoothened signaling pathway) PMID:18987629
- smog (smog): enables, IDA (part of G protein-coupled receptor signaling pathway; occurs in plasma membrane) PMID:35876688; IEA; ISS PMID:10908591
- Tre1 (Trapped in endoderm 1): enables, IEA; IBA; ISS PMID:10908591

Genes annotated directly: enables, IEA (51):
5-HT1A, 5-HT1B, 5-HT2A, 5-HT2B, 5-HT7, AdoR, boss, CapaR, CCAP-R, CCHa1-R, CCHa2-R, CG13575, CG15614, CG30340, CG31760, CG32547, CG43795, CG7497, CNMaR, Dh31-R, Dh44-R1, Dh44-R2, FMRFaR, GABA-B-R1, GABA-B-R2,
GABA-B-R3, hec, Lgr4, mAChR-A, mAChR-B, mAChR-C, ninaE, NPFR, Oamb, Oct-TyrR, Octalpha2R, Octbeta1R, Octbeta2R, Octbeta3R, Pdfr, Rh3, Rh4, Rh5, Rh6, rk, RYa-R, sNPF-R, SPR, stan, TkR86C,
TkR99D

Genes annotated directly: enables, IEA; IBA (13):
- AstC-R1
- AstC-R2
- CG44153 (uncharacterized protein)
- Dop1R2
- DopEcR
- ETHR (ETHR)
- Lkr
- Rh2 (Rhodopsin 2)
- Rh7 (Rhodopsin 7)
- SIFaR
- TrissinR
- TyrR
- TyrRII

Genes annotated directly: enables, IEA; ISS (8):
- Remo (Remoulade)
- Cirl
- mthl11 (methuselah-like 11)
- mthl15 (methuselah-like 15)
- Ktch (Ketchup)
- mthl13 (methuselah-like 13)
- Mayo (mayo)
- mthl12 (methuselah-like 12)

GO term: G protein-coupled receptor activity
Combining with an extracellular signal and transmitting the signal across the membrane by activating an associated G-protein; promotes the exchange of GDP for GTP on the alpha subunit of a heterotrimeric G-protein complex.
Identifier: GO:0004930
Synonyms: G protein coupled receptor activity; G protein linked receptor activity; G-protein coupled receptor activity; G-protein linked receptor activity; GPCR activity; ligand-dependent GPCR activity
Parent terms: is a transmembrane signaling receptor activity
Child terms with annotated genes: G protein-coupled adenosine receptor activity (1); icosanoid receptor activity (1); G protein-coupled GABA receptor activity (3); thyrotropin-releasing hormone receptor activity (1); G protein-coupled photoreceptor activity (7); G protein-coupled amine receptor activity (22); G protein-coupled peptide receptor activity (59); ecdysis-triggering hormone receptor activity (1); G protein-coupled glutamate receptor activity (2); G protein-coupled neurotransmitter receptor activity (3)
